Gene list: pigment granule membrane
Species: Homo sapiens
Database: Harmonizome dataset GO Cellular Component Annotations 2025
Link: http://amigo.geneontology.org/amigo/term/GO:0090741
Set type: cellular component
Association: gene-cellular component associations from curated gene annotations
Measurement: association by literature curation

Genes (17):
- ABCB6 (ATP binding cassette subfamily B member 6 (LAN blood group))
- ATP7A (ATPase copper transporting alpha)
- BACE2 (beta-secretase 2)
- DCT (dopachrome tautomerase)
- GPR143 (G protein-coupled receptor 143)
- MLANA (melan-A)
- MREG (melanoregulin)
- OCA2 (OCA2 melanosomal transmembrane protein)
- PMEL (premelanosome protein)
- RAB27A (RAB27A, member RAS oncogene family)
- RAB32 (RAB32, member RAS oncogene family)
- RAB38 (RAB38, member RAS oncogene family)
- SLC45A2 (solute carrier family 45 member 2)
- TH (tyrosine hydroxylase)
- TPCN2 (two pore segment channel 2)
- TYR (tyrosinase)
- TYRP1 (tyrosinase related protein 1)
